Relations of Homo sapiens ATOX1 in curated interaction databases, through Pathway Commons

ATOX1 interacts with ABAT (BioGRID) [PMID 35831314]; ARFIP1 (BioGRID) [PMID 26344197]; ATP7A (BIND/IntAct/BioGRID/HPRD) [PMID 10497213, 10557326, 12679332, 31932435]; ATP7B (BIND/IntAct/BioGRID/HPRD) [PMID 10497213, 10557326, 12968035, 16573520, 17919502]; CCNF (BioGRID) [PMID 36114006]; CCS (BioGRID) [PMID 26344197]; CFAP410 (IntAct/BioGRID) [PMID 25416956]; COMP (IntAct/BioGRID) [PMID 32296183]; CRIP1 (BioGRID) [PMID 26344197]; DAZAP1 (BioGRID) [PMID 26344197]; DDX39A (BioGRID) [PMID 32393512]; FAM118A (IntAct/BioGRID) [PMID 25416956, 32296183]; FKBP4 (HPRD) [PMID 15133031]; GALM (BioGRID) [PMID 26344197]; GGPS1 (IntAct/BioGRID) [PMID 25416956]; GSTO1 (BioGRID) [PMID 35831314]; GSTT1 (BioGRID) [PMID 26344197]; HSPA8 (BioGRID) [PMID 32687490]; HTRA4 (IntAct/BioGRID) [PMID 31470122]; IGF2R (BioGRID) [PMID 35831314]; KIF23 (BioGRID) [PMID 31586073]; LOX (IntAct) [PMID 31932435]; MAPT (IntAct) [PMID 35063084]; NECAB1 (IntAct/BioGRID) [PMID 32296183]; SOD1 (BioGRID) [PMID 26344197].
ATOX1 interacts with TAGLN2 (BioGRID) [PMID 26344197]; TRAF4 (BioGRID) [PMID 31553645]; TRIM25 (BioGRID) [PMID 29117863]; TRIM67 (BioGRID) [PMID 36215168]; ZRANB1 (BioGRID) [PMID 35944360].